groin
Homo sapiens, Harmonizome dataset TISSUES Text-mining Tissue Protein Expression Evidence Scores

In anatomy, the area where the upper thigh meets the trunk. More precisely, the fold or depression marking the juncture of the lower abdomen and the inner part of the thigh. (BRENDA Tissue and Enzyme Source Ontology, BTO_0003358)

Set type: tissue
Association: protein-tissue associations from automated text-mining of biomedical literature
Measurement: association by text-mining

Genes (167):
SCN10A, ZC3H12D, TRPC4AP, SMUG1, PLAT, AAAS, CD34, NF1, CBY3, ITGA2B, TSPAN31, RIT2, ALB, CD163L1, SYNRG, CRP, HBA2, TOE1, ITGA2, SRCIN1, CLEC2A, GSAP, F8, LAX1, RPS19BP1,
HBA1, OR10K1, LHFPL5, SPMIP8, PLG, F2, MDM2, CD68, NSDHL, WDFY2, PRODH, EVL, APOLD1, LY6K, ZNF135, CD4, FAM131C, INSL3, CD6, SRY, FSCN1, TAF15, KRT7, AKR1D1, DEFB105B,
ADAR, KRT20, NME1, TNFRSF1B, SCPEP1, ANKRD11, ENO2, CALCA, KRT17, INS, POFUT1, MMP23B, BMP2, IL5RA, RAB4A, F3, VEGFC, ALK, KRT84, AFP, CYP11B1, HTRA1, PLPP3, ERAS, PIP,
RPL32, OPLAH, JAZF1, LYVE1, MRC2, NALF2, MBTPS2, CKAP5, PTPRC, EWSR1, RGS3, ACKR5, NDUFB8, MLANA, FGF2, DSG3, ENG, MFF, TYR, CD163, MMP9, EPHA2, IFNA1, TP53, MAD2L2,
PERP, SOD2, ESR1, ALLC, MIB1, S100A9, ATP2C1, C3, PALS1, KLK3, GZMB, WRNIP1, PDPN, CREG1, MAGEA3, SSX1, PER1, SYP, BLOC1S6, MRC1, TSPY1, NOTCH1, PLIN1, TPBG, NCAM1,
CDKN2C, AR, F5, NCSTN, CRNN, AMH, MED28, FABP5, TGFB1, TFCP2, NR4A3, CD44, PROS1, TIA1, COL2A1, SUZ12, IGLV2-14, IGLL5, DSC2, MYOG, WNT6, SETD2, KRT9, CNOT8, MMP2,
CA9, MRS2, MEF2D, SEPTIN4, VEGFA, ABL1, TSPY3, TSPY10, MTAP, GJA1, CSTA, SOX9, PRRC2A, RSPO1, SDHA, COL1A1, FLNB
